Organism: Rattus norvegicus
Source: Gene Ontology annotations
Aspect: biological process
Evidence codes: ISO sequence orthology; ISS sequence or structural similarity

Genes annotated directly (4):
- Mef2c (myocyte enhancer factor 2C): involved in, ISS; ISO
- Mir675 (microRNA 675): acts upstream of or within, ISO
- Gpc1 (glypican 1): involved in, ISS; ISO
- Bmal1 (basic helix-loop-helix ARNT like 1): involved in, ISS; ISO

Further genes annotated to more specific terms (5):
- Cyp26b1 (cytochrome P450, family 26, subfamily b, polypeptide 1)
- Kat8 (lysine acetyltransferase 8)
- Mcub (mitochondrial calcium uniporter dominant negative subunit beta)
- Rbm24 (RNA binding motif protein 24)
- Tbx1 (T-box transcription factor 1)

GO term: positive regulation of skeletal muscle cell differentiation
Any process that activates or increases the frequency, rate or extent of skeletal muscle cell differentiation.
Identifier: GO:2001016
Parent terms: is a positive regulation of cell differentiation; is a regulation of skeletal muscle cell differentiation
Regulates: positively regulates skeletal muscle cell differentiation
Child terms with annotated genes: positive regulation of skeletal muscle satellite cell differentiation (2); positive regulation of skeletal muscle fiber differentiation (3)
